lymphocyte homeostasis
Mus musculus, miEAA, miRPathDB GO Biological process mature

microRNAs (3):
mmu-miR-1843a-3p, mmu-miR-344-3p, mmu-miR-344c-3p
